Gene set: Bare lymphocyte syndrome
Species: Homo sapiens
Database: Enrichr library Rare Diseases AutoRIF ARCHS4 Predictions
Set type: genes associated with a disease
Resource: https://amp.pharm.mssm.edu/geneshot/

Genes (200):
ADAM8, ADCY7, ADGRE2, ADGRE5, ADORA2A, AKNA, AMPD3, AOAH, AP5B1, APBB1IP, APOBR, APOL3, ARAP1, ARHGAP25, ARHGAP27, ARHGAP30, ARHGAP4, ARHGAP45, ARHGAP9, ARHGEF1, ARHGEF2, ARID5A, ARPC1B, ARRB2, BCL3,
CCDC88B, CCR5, CD274, CD37, CD4, CD40, CD48, CD53, CDC42SE1, CHST11, CORO1A, CORO7, CSK, CTSS, CTSZ, CYBA, CYTH1, CYTH4, DEF6, DENND1C, DHX58, DOCK2, DOCK8, DOK3, EFHD2,
EHBP1L1, EHD1, ELF4, ELL, EMILIN2, EML3, FERMT3, FGR, FMNL1, GBP2, GMIP, GNAI2, GPR132, GPSM3, GRAMD1A, GRK2, GRK6, GRN, HCK, HCLS1, HELZ2, HLA-A, HLA-B, HLA-DRB1, HLA-E,
IKZF1, IL10RA, IL17RA, IL4R, IRF1, IRF5, IRF7, ISG20, ITGAX, JAK3, KLF13, LAPTM5, LCP1, LCP2, LGALS9, LILRB1, LILRB2, LILRB3, LILRB4, LITAF, LRCH4, LSP1, LYN, MAN2B1, MAPKAPK2,
MGAT1, MOB3A, MX2, MYD88, MYO1F, MYO1G, MYO9B, NBEAL2, NCF1, NCF1B, NCF1C, NCF2, NCF4, NCKAP1L, NFKB1, NFKB2, NFKBIE, NINJ1, NLRC5, NOD2, NRROS, OAS2, OGFR, OSCAR, PARP10,
PARP12, PARP14, PARVG, PIK3AP1, PIK3CD, PIK3R5, PILRA, PIM3, PLCB2, PLEKHO1, PLEKHO2, PPM1M, PPP1R18, PRKCD, PSD4, PTK2B, PTPN6, PTPRC, RAC2, RAPGEF1, RASAL3, RASGRP2, RASSF5, RELB, RELT,
RHOG, RIN3, RNF19B, RPS6KA1, RUNX3, SASH3, SBNO2, SELPLG, SH3BP1, SHKBP1, SIGLEC1, SIGLEC9, SIPA1, SLAMF7, SLC15A3, SMAP2, SOCS1, SPI1, SQOR, STAT5A, STAT6, STK40, STX11, STXBP2, SUN2,
TAP1, TCIRG1, TFEB, TGFB1, THEMIS2, TICAM1, TLR2, TMC6, TMC8, TNFAIP2, TNFAIP8, TNFRSF14, TNFRSF1B, TNIP1, TRAF1, TRIM25, TYK2, TYMP, UNC13D, UNC93B1, VASP, VAV1, WAS, WIPF1, ZC3H12A
